Organism: Mus musculus
Source: miEAA, GO Annotations indirect mature

microRNAs (17):
mmu-miR-340-5p, mmu-miR-297b-3p, mmu-miR-669m-3p, mmu-miR-466d-3p, mmu-miR-181a-5p, mmu-miR-466n-3p, mmu-miR-136-5p, mmu-miR-466a-3p, mmu-miR-467f, mmu-miR-324-3p, mmu-miR-15a-5p, mmu-miR-466e-3p, mmu-miR-425-5p, mmu-miR-155-5p, mmu-miR-378a-3p, mmu-miR-758-3p, mmu-miR-467g

microRNA set: regulation of early endosome to late endosome transport (GO:2000641)
